Phenotype: rRNA transcription
Species: Danio rerio
Database: ZFIN single-gene phenotypes, by affected structure or process
Description: The synthesis of ribosomal RNA (rRNA), any RNA that forms part of the ribosomal structure, from a DNA template.
Identifier: GO:0009303
Parent terms: is a DNA-templated transcription; is a rRNA metabolic process
Aspect: biological process

Genes whose perturbation gives this phenotype (7):
- ddx11 (DEAD/H-box helicase 11): (decreased process quality) WT + MO2-ddx11 ZDB-PUB-150620-6; (decreased process quality) WT + MO1-ddx11 ZDB-PUB-150620-6
- nucleolin (nucleolin multifunctional protein): (decreased process quality) WT + MO1-ncl ZDB-PUB-131029-21
- polr1a (RNA polymerase I subunit A): (disrupted) polr1a<hi3639Tg/hi3639Tg> ZDB-PUB-180512-7
- polr1c (RNA polymerase I and III subunit C): (disrupted) polr1c<hi1124Tg/hi1124Tg> ZDB-PUB-160315-7; (disrupted) polr1c<hi1124Tg/hi1124Tg> ZDB-PUB-160725-1; (disrupted) AB + MO1-polr1c ZDB-PUB-160315-7
- polr1d (RNA polymerase I and III subunit D): (disrupted) polr1d<hi2393Tg/hi2393Tg> ZDB-PUB-160725-1
- rad21a (RAD21 cohesin complex component a): (decreased process quality) WT + MO2-rad21a ZDB-PUB-141108-5
- smc3 (structural maintenance of chromosomes 3): (decreased process quality) WT + MO1-smc3 ZDB-PUB-141108-5
